Set: Human papillomavirus type 11
Species: Homo sapiens
Database: Harmonizome dataset Virus MINT Protein-Virus Interactions
Set type: virus
Association: protein-virus associations from curated protein interaction studies
Measurement: association by literature curation

Genes (35):
KPNA2, UBR4, H1-0, PIAS2, IPO5, BAK1, POLA1, PPP2CA, GPS2, GADD45GIP1, TP73, SERTAD1, TNPO1, TYK2, SMN1, RB1, MAGI1, E2F1, TP53, TINAGL1, SUMO1, MAN2B1, EP300, PKM, MYC,
UBE3A, KAT2B, IRF1, PPP2R1A, SMARCB1, PIAS1, BRD4, PATZ1, DLG1, MCM7
